Gene set: striated muscle cell
Species: Homo sapiens
Database: Harmonizome dataset TISSUES Text-mining Tissue Protein Expression Evidence Scores
Description: An elongated contractile cell in striated muscle tissue. (BRENDA Tissue and Enzyme Source Ontology, BTO_0002916)
Set type: tissue
Association: protein-tissue associations from automated text-mining of biomedical literature
Measurement: association by text-mining

Genes (111):
CAV3, OBSCN, TTN, NEB, TPM1, SYNM, TRIM54, SRL, NEBL, XIRP2, ARHGEF3, MB, LAYN, NSMCE2, DMD, NPLOC4, MYPN, SYPL2, UNC45B, SMYD1, RYR1, KIAA0586, PIWIL1, TRIM72, CAV2,
ENO3, MYOZ1, MYOD1, MYOG, SGCA, TPM2, POPDC1, ANK1, ATL1, TRIM63, TNNT2, FLNC, MYF5, DES, PKD2L1, UTRN, MYOT, AP1AR, HAX1, FKBP2, MACF1, MYOM2, RXFP2, CASQ1, CASQ2,
PARVA, ANK2, SHC2, DNM2, BMP5, DST, ASCL2, TNNI3, CD53, ACTG1, MCAT, GET4, SUMO2, VCP, EPHA7, PKLR, DAG1, SGCD, C1QTNF5, SRF, CAV1, MLC1, HSPB8, HVCN1, PGAM2,
ENO2, PGAM1, PKM, BPGM, ASPH, KCNAB2, STRA8, PKD2, SLC3A2, AOC2, DYSF, MYL2, FMN1, HDAC4, MYLK, BBOX1, CD5, ANO1, LDB3, PFKM, MCRIP2, RARB, ATXN3, VCL, EEF1A1P6,
MYF6, TEF, INSL3, MNX1, MAF, MYEF2, NDUFB11, CD68, MEF2C, EEF1A1, GAA
